microRNA set: H1FX-AS1
Species: Homo sapiens
Database: miEAA, miRTarBase mature

microRNAs (1):
hsa-miR-335-5p
